Organism: Homo sapiens
Source: DisGeNET, curated associations
Class: Disease or Syndrome

Associated genes (4):
- TNF (tumor necrosis factor): score 0.31; CTD; 1 papers
- IL1A (interleukin 1 alpha): score 0.30; CTD; 1 papers
- IL1B (interleukin 1 beta): score 0.30; CTD; 1 papers
- IL6 (interleukin 6): score 0.30; CTD; 1 papers

Disease: HIV Wasting Syndrome
UMLS: C0343755
